2'-Deoxy cyclic AMP
Homo sapiens, DSigDB

Evidence: text mining of abstracts

Genes named with it (81):
- ABCA1 (ATP binding cassette subfamily A member 1): PMID 23575844, 20385774, 22441740, 24141182, 24141182, 24293318
- ABCC10 (ATP binding cassette subfamily C member 10): PMID 22522920, 24733748, 24733748, 21195154, 20564721, 22850599
- ACKR5 (atypical chemokine receptor 5): PMID 23787729, 21388644, 23028463, 22240132, 24066150
- ACP2 (acid phosphatase 2, lysosomal): PMID 23374187, 21445361, 21102483, 20876874, 21343601, 24599969
- ADCY8 (adenylate cyclase 8): PMID 22012074, 23374187, 22494970, 23598880, 23951163, 23816795
- AGT (angiotensinogen): PMID 20124930, 22258323, 20346417, 21200378, 22124804, 23386129
- AKR1B1 (aldo-keto reductase family 1 member B): PMID 20348015, 23233487, 23583632, 21789713, 23410945
- ALDH7A1 (aldehyde dehydrogenase 7 family member A1): PMID 20353794, 23162186, 23810893, 21766240, 24464529, 23072381
- ATP6V0A2 (ATPase H+ transporting V0 subunit a2): PMID 23225063, 23931823, 23931823, 23931823, 24278035, 24375753
- ATP8A2 (ATPase phospholipid transporting 8A2): PMID 20121714, 21425348, 22323819, 21206992, 24553865, 20980780
- AURKB (aurora kinase B): PMID 20385774, 23253664, 23810683, 23408651, 23043438, 23043438
- BCAT1 (branched chain amino acid transaminase 1): PMID 20566895, 24437940, 24655501, 24655501, 23129425, 23582662
- BCL2 (BCL2 apoptosis regulator): PMID 25078603, 22797074, 21899003, 20537869, 22819546, 21649480
- BDNF-AS (BDNF antisense RNA): PMID 23870838, 23870838, 23615225, 21215389, 22226089, 24732636
- CALCA (calcitonin related polypeptide alpha): PMID 23117464, 21436721, 23816795, 20173638, 23306833, 21810184
- CASP3 (caspase 3): PMID 25078603, 21633713, 23592917, 22819546, 21332728, 21649480
- CDT1 (chromatin licensing and DNA replication factor 1): PMID 21108977, 23948118, 23154460, 21649471, 23583632, 21619452
- CNC2 (Carney complex type 2, multiple neoplasia and lentiginosis): PMID 22024111, 20421483, 21546446, 21546446, 20351491, 20358582
- CREB3L4 (cAMP responsive element binding protein 3 like 4): PMID 20533262, 21108977, 22293360, 21719243, 20643483, 22267179
- CSF2RA (colony stimulating factor 2 receptor subunit alpha): PMID 20582806, 23147465, 20149081, 19940852, 20102442, 22901823
- CYSLTR2 (cysteinyl leukotriene receptor 2): PMID 24184668, 24086161, 21656075, 21441844, 21561374, 21094904
- DDR2 (discoidin domain receptor tyrosine kinase 2): PMID 22357931, 23483980, 22677471, 21445361, 22676938, 21693223
- DUSP8 (dual specificity phosphatase 8): PMID 20699230, 23340020, 20392484, 24032470, 21325296, 21325296
- EDN1 (endothelin 1): PMID 23306833, 23306833, 20584115, 20584115, 24295263, 22290536
- EGF (epidermal growth factor): PMID 23701413, 23327827, 23327827, 21200378, 24485027
- GCG (glucagon): PMID 24843422, 24843422, 24379686, 21186112, 23275307, 21388644
- GJA1 (gap junction protein alpha 1): PMID 21795400, 24714982, 24714982, 23760880, 23760880, 22624339
- GLP1R (glucagon like peptide 1 receptor): PMID 21388644, 20531351, 21094904, 21094904, 24843404, 24843404
- HTR4 (5-hydroxytryptamine receptor 4): PMID 24732636, 24430784, 24430784, 24246733, 24429224, 21689105
- ICAM1 (intercellular adhesion molecule 1): PMID 19730166, 20727374, 20727374, 24233491, 24012904
- IDE (insulin degrading enzyme): PMID 24437940, 20453535, 20727368, 23527608, 23906635, 22847803
- IL10 (interleukin 10): PMID 22257911, 20938210, 23028463, 19922425, 19922425, 23047422
- IL2 (interleukin 2): PMID 22678893, 22678893, 19939455, 23000689, 23775601, 20131033
- IL6 (interleukin 6): PMID 22936366, 19921094, 19730166, 21818148, 21818148, 23740560
- INS (insulin): PMID 24892847, 20388132, 19682298, 24150255, 24843406, 21214383
- IRF6 (interferon regulatory factor 6): PMID 23340021, 22634314, 24419178, 20645320, 24066150
- LEP (leptin): PMID 22093818, 21730968, 22237281, 20584113, 22746381
- MAPK3 (mitogen-activated protein kinase 3): PMID 21070506, 21070506, 21070506, 21277852, 22158563, 21812869
- MMP2 (matrix metallopeptidase 2): PMID 21609314, 23143873, 20424515, 20424515, 21392796, 21392796
- MMP9 (matrix metallopeptidase 9): PMID 21320567, 20124930, 21609314, 20424515, 23238437, 21392796
- MTR (5-methyltetrahydrofolate-homocysteine methyltransferase): PMID 22419424, 23958452, 22848007, 24293318, 24150254, 23129425
- NFKB2 (nuclear factor kappa B subunit 2): PMID 19730166, 21214383, 23275307, 20727374, 21104307, 21104307
- OPTN (optineurin): PMID 22494970, 22531917, 22531917, 23424156, 21649471, 20727374
- PCNA (proliferating cell nuclear antigen): PMID 21194548, 21955450, 20578263, 20683958, 23328520, 19904746
- PDE10A (phosphodiesterase 10A): PMID 24549104, 24549104, 24353339, 24353339, 23032945, 22741603
- PDE1B (phosphodiesterase 1B): PMID 22357931, 23132395, 23483980, 22672107, 22936366, 24464529
- PDE3A (phosphodiesterase 3A): PMID 24341287, 20175287, 20453035, 21810184, 21632535
- PDE3B (phosphodiesterase 3B): PMID 22936366, 24930515, 19751368, 21632535, 21632535
- PDE4A (phosphodiesterase 4A): PMID 20137583, 22677471, 23297063, 22676938, 22257911, 21776525
- PDE4B (phosphodiesterase 4B): PMID 22848007, 20701803, 23888251, 24434771, 21810184
- PDE4D (phosphodiesterase 4D): PMID 24220334, 20362594, 22676938, 21776525, 22848007, 25050979
- PDE5A (phosphodiesterase 5A): PMID 22047791, 24836457, 23865680, 20651700, 19751368, 19751368
- PDE8B (phosphodiesterase 8B): PMID 22925203, 22047791, 23237535, 23237535, 23129425
- PGR (progesterone receptor): PMID 23233487, 23233487, 23583632, 22151839, 21761364
- POLD4 (DNA polymerase delta 4, accessory subunit): PMID 23154460, 23532963, 21633713, 24614363, 21806999, 22038823
- POMC (proopiomelanocortin): PMID 23615225, 21208602, 20308419, 24732636, 20220106, 20220106
- POTEF (POTE ankyrin domain family member F): PMID 23808892, 23424156, 24368152, 22317922, 21200378, 20803697
- PRDX2 (peroxiredoxin 2): PMID 21762014, 22090313, 24512732, 21865666, 22119081, 21951873
- PRRT2 (proline rich transmembrane protein 2): PMID 24435976, 21489406, 23424156, 22541444, 23001443, 22902329
- PTGER3 (prostaglandin E receptor 3): PMID 24980222, 23814676, 21591981, 21185865, 24845544
- PTGER4 (prostaglandin E receptor 4): PMID 22947771, 23902376, 24980222, 22531917, 23742099, 22317922
- PTGS1 (prostaglandin-endoperoxide synthase 1): PMID 20606163, 20606163, 20144888, 20144888, 24088646, 24088646
- PTH (parathyroid hormone): PMID 22784837, 24934156, 23417353, 24802860, 23740560, 21406690
- PTK2B (protein tyrosine kinase 2 beta): PMID 20727368, 24843552, 22497928, 22302710, 21338628, 21338628
- RAF1 (Raf-1 proto-oncogene, serine/threonine kinase): PMID 24559688, 21278326, 21632535, 24853429, 23143065, 22653837
- RAP1A (RAP1A, member of RAS oncogene family): PMID 20817068, 24150255, 24843406, 23886837, 20852125, 23800469
- RASGRF1 (Ras protein specific guanine nucleotide releasing factor 1): PMID 21670213, 21596096, 24292413, 20044808, 23143065
- RHO (rhodopsin): PMID 21861632, 23951163, 22678972, 23154460, 21896852, 24375753
- RNASEH2A (ribonuclease H2 subunit A): PMID 21104307, 22914602, 19924023, 20424515, 20424515
- SLC25A20 (solute carrier family 25 member 20): PMID 24078498, 22409910, 22728090, 24553734, 23966210, 21905079
- SPAG11A (sperm associated antigen 11A): PMID 22947771, 23902376, 24980222, 21184198, 22531917, 22317922
- TACR2 (tachykinin receptor 2): PMID 21190443, 21937024, 21105715, 21105715, 24409148, 19473177
- TAOK1 (TAO kinase 1): PMID 22775212, 21609314, 22240132, 21649480, 22038823, 21682651
- TNF (tumor necrosis factor): PMID 21693223, 22419424, 20185927, 24905512, 24905512, 20620227
- TP53 (tumor protein p53): PMID 23299313, 24454870, 22056254, 22056254, 22534328, 21619452
- TSHR (thyroid stimulating hormone receptor): PMID 21190443, 24635198, 24635198, 21649471, 20954819, 21070207
- TYRP1 (tyrosinase related protein 1): PMID 21670213, 20096755, 21660443, 21660443, 21660443, 21660443
- USO1 (USO1 vesicle transport factor): PMID 24336673, 24599969, 20578263, 23389926, 21237168, 19904746
- VASP (vasodilator stimulated phosphoprotein): PMID 23717170, 24576258, 24291273, 22981933, 22775212, 21591981
- VEGFA (vascular endothelial growth factor A): PMID 21178292, 21178292, 23340020, 23814676, 24377872, 23172758
- VIP (vasoactive intestinal peptide): PMID 20681282, 20619146, 20699230, 20487500, 21237168, 20584115
